Organism: Homo sapiens
Source: Harmonizome dataset GO Biological Process Annotations 2015
Set type: biological process

Genes (73):
FCER1G, MYO1G, SLA2, MICB, ADAM17, JAGN1, GZMB, SPON2, EXO1, ZP3, STXBP2, ULBP1, FOXP3, CXCL5, LYST, FAS, BTN3A3, HSPD1, KLRD1, CD74, CADM1, PTPN6, CD46, GNL1, CLEC2A,
TUBB4B, PRDX1, CD8A, PLA2G1B, CD27, KIR3DL1, ELANE, HLA-DQB1, IL6, IRF7, RAET1L, CTSH, PRKCD, BCL3, GATA3, DBH, IL4, KMT2E, ULBP3, CEBPG, SLAMF7, DLG1, CRTAM, TLR8, RAET1E,
CD55, RNF19B, ACE, TREM1, CXCL6, MSH2, CTSC, SERPINB9, SLC11A1, EMP2, TUSC2, KIT, JAG1, CTSG, ULBP2, KLRC2, CAMK4, BTN3A2, TUBB, BCL10, MICA, NCF1, RAET1G

Gene list: leukocyte mediated immunity
Any process involved in the carrying out of an immune response by a leukocyte. (Gene Ontology, GO_0002443)
Link: http://amigo.geneontology.org/amigo/term/GO:0002443
